Organism: Schizosaccharomyces pombe
Source: Gene Ontology annotations
Aspect: biological process
Evidence codes: IBA biological aspect of ancestor; IGI genetic interaction; IMP mutant phenotype

Genes annotated directly (4):
- nur1 (protein nur1): involved in, IBA
- rqh1 (RecQ type DNA helicase Rqh1): involved in, IMP PMID:14528010; IMP PMID:16303848
- slx1 (structure-specific endonuclease catalytic subunit Slx1): involved in, IMP PMID:14528010
- slx4 (structure-specific endonuclease subunit Slx4): involved in, IGI with rqh1 PMID:14528010; IGI with slx1 PMID:14528010

Further genes annotated to more specific terms (4):
top3 mrc1 reb1 sap1

GO term: maintenance of rDNA
Any process involved in sustaining the fidelity and copy number of rDNA repeats.
Identifier: GO:0043007
Synonyms: rDNA maintenance; ribosomal DNA maintenance
Parent terms: is a maintenance of DNA repeat elements
Child terms with annotated genes: replication fork arrest at rDNA repeats (3); recombination within rDNA repeats (1)
